# regulation of platelet-derived growth factor receptor-alpha signaling pathway

Organism: Canis lupus familiaris
Source: Gene Ontology annotations
Aspect: biological process
Evidence codes: IEA electronic annotation

Any process that modulates the frequency, rate or extent of platelet-derived growth factor receptor-alpha signaling pathway.

Genes annotated directly (2):
- IFT20 (intraflagellar transport 20): involved in, IEA
- CBL (Cbl proto-oncogene): involved in, IEA

Identifier: GO:2000583
Synonyms: regulation of alphaPDGF receptor signaling pathway; regulation of PDGF receptor-alpha signaling pathway; regulation of platelet-derived growth factor receptor-alpha signalling pathway
Parent terms: is a regulation of platelet-derived growth factor receptor signaling pathway
Regulates: regulates platelet-derived growth factor receptor-alpha signaling pathway
